# hsa-miR-335

Organism: Homo sapiens
Source: Harmonizome dataset TargetScan Predicted Conserved microRNA Targets
Set type: microRNA
Association: target gene-microRNA associations predicted using conserved miRNA seed sequences
Measurement: association by computational motif search

microRNA 335. microRNAs (miRNAs) are short (20-24 nt) non-coding RNAs that are involved in post-transcriptional regulation of gene expression in multicellular organisms by affecting both the stability and translation of mRNAs. miRNAs are transcribed by RNA polymerase II as part of capped and polyadenylated primary transcripts (pri-miRNAs) that can be either protein-coding or non-coding. The primary transcript is cleaved by the Drosha ribonuclease III enzyme to produce an approximately 70-nt stem-loop precursor miRNA (pre-miRNA), which is further cleaved by the cytoplasmic Dicer ribonuclease to generate the mature miRNA and antisense miRNA star (miRNA*) products. The mature miRNA is incorporated into a RNA-induced silencing complex (RISC), which recognizes target mRNAs through imperfect base pairing with the miRNA and most commonly results in translational inhibition or destabilization of the target mRNA. The RefSeq represents the predicted microRNA stem-loop. [provided by RefSeq, Sep 2009] (NCBI Entrez Gene Database, 442904)

Genes (254):
KLHL28 RNF141 ZRANB1 DAAM1 PGM3 HAND1 ZMPSTE24 CHFR POU5F1 SMARCA2 PSD3 VPS35L SREK1IP1 NXPH2 POU2F3 FLT1 FAM107B CPNE1 ARGLU1 BSN ARHGAP18 RPRM KAZALD1 KLHL15 HOXD8
GDE1 MED6 GJA5 KDM4C ZNF451 UBE3B OPN1MW SNIP1 CPZ NCKAP5 SORCS1 PCDH9 ACOT11 OSBPL3 NR4A3 ATXN7L1 PTPMT1 TPST1 CRIM1 ZNF621 ZNF654 BET1 NRXN1 SEPHS1 SEC14L5
ISL1 FKBP1B GLYR1 CRNKL1 YAF2 ETF1 SALL1 CERS5 SPATA2 SPTSSA MAX CCNF TFDP2 NDFIP1 KPNA6 GSPT1 KAT7 MAPK10 ATP1B1 F13A1 SP1 RGS7BP FZD3 TLCD5 NFYB
UBE2G1 RASA1 MAT2B AHSG WWC1 PPP2R5C FANCA NALF2 G2E3 ROCK1 CCL5 HMGXB3 CCDC33 PCNX1 STIM2 SLC45A3 PALM2AKAP2 EVI5 ADGRL2 DCAF10 SGMS2 ADCY3 PYGO2 DCX MAP2
LARP1B SLC25A44 LMX1A FAM131B NAA25 RETREG3 HES2 IGF2BP2 ERBB4 LSAMP GFAP ZNF532 RAB11B EPB41L4B CRYBG1 ARHGEF2 NPAS4 EPHA4 MDM4 FBXO28 KDELR1 HOXB6 KMT5A KMT2C TRIM67
VAPA OGFOD1 SYN2 BCL2L2 SRGAP1 ASPH EEF2K MAP3K2 STN1 ZKSCAN8 LINC02874 MED21 PRKAA2 FMR1 TIA1 SEPTIN10 STRN3 FMN1 STARD7 EBF4 PGF PSMB2 NCBP3 RPRD2 JUP
QTRT2 GALNT1 ARHGEF37 RBM12 TNRC6B SUN2 TP53INP2 N4BP1 HTR4 EYA3 DYNLT5 RGN RBFOX2 BPIFB2 ZDHHC8 EFNB1 FRS2 CNGB1 MON2 ENPEP COL5A2 MTMR9 FAM78A MYO1D NMT2
IRF1 PRKD1 ZEB2 MOSPD1 TSPAN6 CDH11 FAT3 TCEANC2 CRKL PDCD7 TMEM260 NEMP1 ZBTB8B KIAA1328 SLC9A9 LRATD2 GOSR1 EIF4EBP2 CDK13 ZNF592 SLC37A2 EFNA5 HIF1AN CEP350 CALU
PTPRB ZNF3 PCDH19 SCRN1 LCOR CCNT2 CAMKK2 ADAM19 ACVR1C KALRN FGF2 PPARA STX1B CAMTA1 ENAH TMEM94 HOXB3 TRIM59 SSX2IP CISD2 PGR RLIM CRTAP ETS2 BNC2
IL17RD DENND5B EIF5A2 KSR2 DOK6 NAA50 HIC2 VAV2 MFAP3 PPP1R9B HNRNPA2B1 PLEKHA8 ONECUT2 MBNL1 PRP4K ITGB8 KLF12 GLIPR2 ELFN2 ZBTB40 SMG1 PMEPA1 FOXN3 METTL8 HPCAL4
SECISBP2L BCL11B NMNAT2 SGCD

Link: http://www.targetscan.org/cgi-bin/targetscan/vert_70/targetscan.cgi?mirg=hsa-miR-335
